Organism: Homo sapiens
Source: ChEA3 tissue library, cervix
Content: genes co-expressed with the factor in samples of this tissue

Co-expressed genes (300):
NEUROD2 MAFF SINHCAFP3 LY86 RNASE6 CTSS FCGR3A LPAR4 RALYL FGF23 AC073055.2 ATAD3C MS4A6A COX17 SELENOK Z97634.3 TYROBP CAMK2B COMMD6 HLA-DMA NLRP3 GPR84 ZPR1 CD300E LY96
AIF1 FGL2 CARD16 NCF2 GPR183 CD48 SERPINB9 GMFG TMBIM4 TMSB4XP4 CYTIP KCNJ2 BMPR1B TBXAS1 FCN1 S100A12 CD53 LYZ LCP1 TNFSF13B ATP5PF AC090498.1 CTB-63M22.1 IGSF6 AL513523.1
AL513523.2 TREM1 AHDC1 PIK3AP1 CKLF-CMTM1 LGALS2 C1orf162 CD58 FCGR2B CD52 CLEC4E ARHGDIB CD36 BST1 PDGFA PTPRC RPL34 CLEC7A CYBB RPL36A-HNRNPH2 ATP5F1A PIK3R5 CLEC12A EVI2A RP11-706O15.8
SLA GIMAP4 SS18L2 AC091633.2 DNAJC15 PILRA DOCK2 HAVCR2 LSM3 AQP9 NEDD4L LCMT2 RGS1 CLEC5A ITGAX CD69 FCAR LILRA3 BCL2A1 TLR4 MRPL57 CLEC4D PLEK CHURC1-FNTB APOBEC3D
AOAH PRKCB NPL FERMT3 LPXN VSIG4 CHST5 TMEM35B CD86 CASP1 PECAM1 CD3D GAPT TLR2 LIMS1 FPR3 RP11-139K1.2 DNMT3A FCER1G EIF1B LRRC69 RPL3P4 RP11-113I24.1 SLC7A7 MS4A7
AC016708.2 TPMT HLA-DPB1 RBX1 MS4A4A PNPLA8 CD84 GLRX CPB1 SDHD COXFA4 IL1B IFI30 ZNF90 MGST2 EREG LCP2 PLAUR EAF2 ANKRD44 S100A8 CXCL14 GIMAP2 CD163 LAMTOR5
TLR8 CFP SEM1 ZNF302 FPR1 B2M ABRACL RPL24P2 AC016739.2 GTF2H5 HCK HLA-DRB3 ARHGAP25 LILRA1 PSTPIP2 MRPL33 PLAC8 SLC9A4 IQGAP2 MILR1 LAIR1 RHOH PTPRE LILRB2 NDUFA6
RASGEF1B LAMTOR3 KGD4 ATP5MG RPS6KA6 TFEC ADGRE3 PDCL3 LYN RPL10P3 CSTA RPL36AL CD4 ADAM28 AC069542.1 HCLS1 CLEC4A RP11-588L15.1 XCL2 IAH1 CALCRL EYA1 RP11-48B14.1 CTD-2061E19.1 HLA-DRB1
UQCR10 KMO AC017079.4 AC006386.1 AC012005.1 DAPP1 PCDHA5 CH17-60O17.11 IGHVII-44-2D KCNJ3 CTD-2287O16.1 CSF1R RP11-405L18.4 CMTM7 C3AR1 NOL7 RGS2 SEC61G COX16 SAMSN1 LST1 MTHFS DYNLT1 HLA-DRA CCR5
ARHGAP15 COXFA4L3 CCNB3P1 JAML CCL3 NR1I3 GPR85 VPS29 RP11-691N7.6 IFNGR1 RP11-771F20.1 TLR1 NPC2 PSENEN HLA-DPA1 RNFT1 SIGLEC15 MRPS33 SCYL3 ALOX5AP RPL26L1 ATP6V0E1 IL1RN RP11-1046B16.1 AL592183.1
CADM1 CCRL2 GIMAP7 ATG3 CD28 RP11-382D8.5 CCNH DBI GRM3 RGS18 CTD-2521M24.4 ZNF665 SERPINA1 CKLF RP11-553N16.1 IL7R COMMD10 TANK RPL34P26 G0S2 CCR1 QPCT HLA-DMB TNFRSF1B C2orf76
ATP5F1EP2 C9orf72 EVI2B KCNJ15 HAMP S100B CD1C MTND1P23 POMP COX7A2 LILRA2 SCAPER CCL3L3 FCGRT SOX11 FBXO6 MPP1 RNF181 NFKBID ANKRD22 ST8SIA4 AC090602.2 LRRC56 RP11-809N15.3 TMA7

Transcription factor: RUNX3 (RUNX family transcription factor 3)
